GO term: Cdc48p-Npl4p-Vms1p AAA ATPase complex
Species: Aspergillus nidulans FGSC A4
Database: Gene Ontology annotations
Description: A multiprotein ATPase complex involved in the release of polyubiquitinated proteins, including those damaged by oxidative stress, from the outer mitochondria membrane into the cytoplasm where they are presented to the proteasome for proteolysis, a process also referred to as mitochondria-associated degradation (MAD). In budding yeast, this complex includes Cdc48p, Npl4p and Vms1p.
Identifier: GO:0036266
Synonyms: Cdc48p-Npl4p-Vms1p complex; Vms1-Cdc48-Npl4 complex; Vms1p-Cdc48p-Npl4p complex
Parent terms: is a outer mitochondrial membrane protein complex
Aspect: cellular component
Evidence codes: IEA electronic annotation

Genes annotated directly (1):
- npl4 (nuclear protein localization protein 4): part of, IEA
